Organism: Mus musculus
Source: Rat Genome Database disease ontology annotations
Evidence codes: IAGP association of genotype and phenotype; ISO sequence orthology

Genes annotated directly (1):
- Dnaaf4 (dynein axonemal assembly factor 4): IAGP from MouseDO | susceptibility, ISO from OMIM

Disease: primary ciliary dyskinesia 25
A primary ciliary dyskinesia that is characterized by autosomal recessive inheritance with inner and outer dynein arm defect, recurrent upper and lower airway disease, bronchiectasis, decreased fertility and variable occurence of laterality defects and has material basis in homozygous or compound heterozygous mutation in the DYX1C1 gene on chromosome 15q21.
Identifier: DOID:0110615
Synonyms: CILD25; primary ciliary dyskinesia 25, with or without situs inversus
Parent terms: is a primary ciliary dyskinesia
